Organism: Homo sapiens
Source: DisGeNET, all sources
Class: Disease or Syndrome

Score 0.3 or more (5):
- IL6 (interleukin 6)
- NFKB1 (nuclear factor kappa B subunit 1)
- CCL2 (C-C motif chemokine ligand 2)
- CCL5 (C-C motif chemokine ligand 5)
- SLC26A1 (solute carrier family 26 member 1)

Score below 0.1, mostly text-mined (4):
- AGXT (alanine--glyoxylate aminotransferase)
- COL4A3 (collagen type IV alpha 3 chain)
- SMUG1 (single-strand-selective monofunctional uracil-DNA glycosylase 1)
- MIR4660 (microRNA 4660)

Disease: Oxalosis
UMLS: C1298681
